myotube cell development involved in skeletal muscle regeneration
Rattus norvegicus, Gene Ontology annotations

The process aimed at the progression of a myotube cell over time, from initial commitment of the cell to a specific fate, to the fully functional differentiated cell. This occurs as part of the process of skeletal muscle regeneration. Myotubes are multinucleated cells that are formed when proliferating myoblasts exit the cell cycle, differentiate and fuse.

Identifier: GO:0014906
Parent terms: is a myotube cell development; part of myotube differentiation involved in skeletal muscle regeneration
Aspect: biological process
Evidence codes: ISO sequence orthology

Genes annotated directly (1):
- Tmem182 (transmembrane protein 182): involved in, ISO
